Cervical insufficiency
Homo sapiens, Human Phenotype Ontology gene annotations

A cervix that shows a painless dilation and shortening during the second trimester of pregnancy with resultant recurrent pregnancy loss or delivery is considered incompetent

Identifier: HP:0030009
Synonyms: Incompetent cervix
Parent terms: is a Abnormal uterine cervix morphology

Genes with this phenotype in their diseases (6):
- COL1A1 (collagen type I alpha 1 chain): Classical Ehlers-Danlos syndrome (ORPHA:287, occasional)
- COL3A1 (collagen type III alpha 1 chain): autosomal dominant Ehlers-Danlos syndrome, vascular type (OMIM:130050)
- COL5A1 (collagen type V alpha 1 chain): Classical Ehlers-Danlos syndrome (ORPHA:287, occasional)
- COL5A2 (collagen type V alpha 2 chain): Classical Ehlers-Danlos syndrome (ORPHA:287, occasional)
- PRDM5 (PR/SET domain 5): Brittle cornea syndrome (ORPHA:90354, occasional)
- ZNF469 (zinc finger protein 469): Brittle cornea syndrome (ORPHA:90354, occasional)
